# NFATC4 (nuclear factor of activated T cells 4)

Organism: Homo sapiens
Source: ChEA3 tissue library, osteoblast
Content: genes co-expressed with the factor in samples of this tissue

Co-expressed genes (299):
MAP3K12, C1RL, CAPN3, CBX7, TGFBR3, NUMA1, TRANK1, C1S, PLA2G6, MTMR9LP, CH17-472G23.4, CRTC1, GDPD5, KANK1, POM121L9P, ATG16L2, TTC7A, C1R, YPEL4, LPIN3, MTHFR, TNFRSF14, PNPLA7, SLC16A5, NYNRIN,
ADCY4, MXRA8, IFT140, PRPF40B, TMEM140, RAB3D, STOM, ARAP1, SELENBP1, PGM5, STAT6, LY75-CD302, ADHFE1, EEPD1, CALCOCO1, NISCH, DHRS3, SHOX2, SECTM1, SYNGAP1, ENGASE, CYP27A1, ZFP36, ALDH3B1, HCG4P11,
MASP1, SPIDR, KCNIP2, KHNYN, STAT5A, STAT2, C10orf105, CBLN3, GGT7, RARRES1, LRRK2, RASL11A, AVIL, RGL3, RP11-958N24.1, APOD, TNRC18, CSF1, OSR2, POM121L7P, CLU, MST1, RP11-78F17.3, CYP7B1, CD248,
ACBD4, SERPING1, FOXF2, OBSL1, PTK2B, GIGYF1, CLDN23, MLLT6, EPHB6, SMPDL3A, STK36, ADAM33, GPR153, PRRT2, TNS2, ALDH1A1, LDB1, ZNF519P3, ADGRD1, C4A, TMEM198B, AC114755.3, HCG4P7, BRINP2, PIK3R1,
ERMP1, XPC, SIM1, MEIS1, RIPOR3, PLEKHA6, SLC9A9, TNFAIP2, ADH1B, CUL9, OSR1, FBLN2, HLA-H, UBA7, CD7, TWIST2, BMP4, SLC10A6, B3GNT9, FNDC3A, JAK3, F10, OSBPL5, FAXDC2, TCIM,
BHLHE22, GLDN, SOD3, GBP2, BTN3A1, TMT1A, STEAP2, CFAP126, ADM, IRAK3, FAM20C, EIF4A2P3, DRAM1, FAS, TBKBP1, ZFP36L1, SLC26A11, TTTY25P, CEMIP, NATD1, CRABP1, SLC40A1, SLC26A6, CHRDL1, SLC12A7,
STAT3, DPT, GFOD3P, PHYKPL, MBL1P, COL16A1, DGLUCY, SERINC2, DAPK2, CICP14, ADCY3, JMJD7-PLA2G4B, MOB3C, GSTM5, FOXF1, ANTXR1, SHOX, JUNB, IRS2, ACVRL1, SOD2, OLFM4, S1PR3, TBX4, ZSWIM8,
ANKRD33B, MAB21L1, CP, IRX1, ADH1A, PLXNB1, DCN, APCDD1, RP11-106M3.2, EVC, TGM2, ARHGAP20, ZFP36L2, CYBC1, P4HTM, LAMA4, CEBPD, SBNO2, CYP19A1, GLUL, CFB, PRIMA1, PRRT1, TBX5, OR7E4P,
ISL2, CD79B, TNFSF13B, GGTLC4P, NEK9, REXO1L2P, IRX2-DT, SAA2-SAA4, GJD3, BCL6, RP11-45M22.4, PISD, RASL11B, EDA2R, ACE, TCIRG1, IL10RB, TMEM80, ARHGEF25, ZFP41, GGTLC2, PKD1L2, PRSS59P, SLC35E2B, RASL12,
PDZK1IP1, C3, SIX5, SOCS1, HSD11B1, CIMAP1B, FAM193B, DAB1, WNT2, D2HGDH, NINL, STAT5B, PYROXD2, VASN, SMARCC2, CLDN7, VILL, TDRD10, C1QTNF7, LMBR1L, LINC02572, FBLN1, TUBGCP6, EIF4BP2, RP11-813P10.2,
ROM1, CROCC, ARID3A, CBX6, STRA6, METTL25B, LAMB2, SH2B1, SLC27A1, TMEM63A, CHKB-CPT1B, GRAMD4, IGFBP4, CEBPB, PITX1, OR7D4, KIAA1614, SLC7A7, RBPMS, SYPL2, FRAS1, FAM167B, SPATA18, PRCP, VPS39,
PNPLA2, TSC2, SALL1, GPRC5B, PCED1A, KCNJ2, POU2AF3, MAN1A1, CHRM2, PDK4, CHKB, SAFB2, PBX1, UNC93B1, MIB2, ADAMTSL4, ORAI3, TMEM94, EDNRB, PGS1, SULT1C2, ZBTB4, CDC20P1, RP11-100G15.7
